Therapeutic Target Database, literature-reported target

Drugs by highest clinical status
Investigative: PMID8410973C3 (inhibitor)

Function: Hydrolyzes a variety of proteins.
EC number: EC 3.4.23.3
Synonyms: Pepsinogen C; Gastricsin
Gene: PGC
Target: Progastricsin pepsinogen C (PGC)
